CK syndrome
Homo sapiens, Orphanet rare diseases and associated genes

CK syndrome is a rare, genetic, X-linked syndromic intellectual disability disorder characterized by mild to severe intellectual disability, infancy-onset seizures, post-natal microcephaly, cerebral cortical malformations, dysmorphic facial features (including long, narrow face, almond-shaped palpebral fissures, epicanthic folds, high nasal bridge, malar flattening, posteriorly rotated ears, high arched palate, crowded teeth, micrognathia) and thin body habitus. Long and slim fingers/toes, strabismus, hypotonia, spasticity, optic disc atrophy, and behavioral problems (aggression, attention deficit hyperactivity disorder and irritability) are additional features.

Identifier: ORPHA:251383
Parent terms: is a Other syndrome with a central nervous system malformation as a major feature; is a Sterol biosynthesis disorder; is a Genetic syndrome with a central nervous system malformation as a major feature; is a Rare syndromic intellectual disability without multiple congenital anomalies/dysmorphic syndrome

Associated genes (1):
- NSDHL (NAD(P) dependent 3-beta-hydroxysteroid dehydrogenase NSDHL): disease-causing germline mutation(s) (loss of function), PMID:21129721 PMID:21290788
